Organism: Saccharomyces cerevisiae S288C
Source: Saccharomyces Genome Database phenotype annotations
Further genes annotated only to more specific terms: 762

Genes whose perturbation gives this phenotype (3):
- SAK1 (serine/threonine protein kinase SAK1): null, classical genetics, glucose (35%) PMID:35194654
- TOS3 (serine/threonine protein kinase TOS3): overexpression, classical genetics, glucose (35%) PMID:35194654
- VPS34 (phosphatidylinositol 3-kinase VPS34): reduction of function, classical genetics, high osmolarity medium (1.5 M NaC1) PMID:3049619

Phenotype: hyperosmotic stress resistance: decreased
The level of resistance to high osmolarity.
Child terms with annotated genes: hyperosmotic stress resistance: decreased (sodium chloride) (520); hyperosmotic stress resistance: decreased (sucrose) (274); hyperosmotic stress resistance: decreased (potassium chloride) (11); hyperosmotic stress resistance: decreased (ethylene glycol) (2); hyperosmotic stress resistance: decreased (glucitol) (22); hyperosmotic stress resistance: decreased (calcium dichloride) (6); hyperosmotic stress resistance: decreased (choline | sodium chloride) (1); hyperosmotic stress resistance: decreased (glycine betaine | sodium chloride) (1); hyperosmotic stress resistance: decreased (lithium chloride) (1); hyperosmotic stress resistance: decreased (glucose) (1); hyperosmotic stress resistance: decreased (glycerol) (1)
